GO term: midbody
Species: Xenopus laevis
Database: Gene Ontology annotations
Description: A thin cytoplasmic bridge formed between daughter cells at the end of cytokinesis. The midbody forms where the contractile ring constricts, and may persist for some time before finally breaking to complete cytokinesis.
Identifier: GO:0030496
Parent terms: is a cellular anatomical structure
Child terms with annotated genes: Flemming body (7)
Aspect: cellular component
Evidence codes: IDA direct assay; IEA electronic annotation; ISS sequence or structural similarity

Genes annotated directly (3):
- cfl1.L (cofilin 1 (non-muscle) L homeolog): located in, IDA PMID:8603919; IEA
- flcn.S (folliculin S homeolog): colocalizes with, ISS
- cfl1.S (cofilin 1 (non-muscle) S homeolog): located in, IDA PMID:8603919; IEA

Genes annotated directly: located in, IEA (70):
- dnm2.S (dynamin 2 S homeolog)
- usp8.L (ubiquitin specific peptidase 8 L homeolog)
- mtus1.L (microtubule associated scaffold protein 1 L homeolog)
- hnrnpu.L (heterogeneous nuclear ribonucleoprotein U (scaffold attachment factor A) L homeolog)
- birc6.L (baculoviral IAP repeat containing 6 L homeolog)
- plk1.L (polo like kinase 1 L homeolog)
- kif14l.L (kinesin family member 14 like L homeolog)
- ccdc124.L (coiled-coil domain containing 124 L homeolog)
- septin5.L (septin 5 L homeolog)
- exoc3.L (exocyst complex component 3 L homeolog)
- ppp1ca.L (protein phosphatase 1, catalytic subunit, alpha isozyme L homeolog)
- cfl2.S (cofilin 2 (non-muscle) S homeolog)
- pkn3.S (protein kinase N3 S homeolog)
- lzts2.S (leucine zipper, putative tumor suppressor 2 S homeolog)
- septin5.S (septin 5 S homeolog)
- rab11fip3.L (RAB11 family interacting protein 3 (class II) L homeolog)
- tbck.L (TBC1 domain containing kinase L homeolog)
- ddx11.L (DEAD/H-box helicase 11 L homeolog)
- pkn2.L (protein kinase N2 L homeolog)
- XB5993342.S (provisional ortholog of IST1 factor associated with ESCRT-III S homeolog)
- hnrnpu.S (heterogeneous nuclear ribonucleoprotein U (scaffold attachment factor A) S homeolog)
- rala.L (v-ral simian leukemia viral oncogene homolog A (ras related) L homeolog)
- cep44.L (centrosomal protein 44kDa L homeolog)
- rab11fip4.S (RAB11 family interacting protein 4 (class II) S homeolog)
- cdc42.L (cell division cycle 42 L homeolog)
- ssh3.L (slingshot protein phosphatase 3 L homeolog)
- agbl5.L (AGBL carboxypeptidase 5 L homeolog)
- chmp4b.L (charged multivesicular body protein 4B L homeolog)
- ralb.L (v-ral simian leukemia viral oncogene homolog B L homeolog)
- septin7.L (septin 7 L homeolog)
- shcbp1.L (SHC SH2-domain binding protein 1 L homeolog)
- ankrd54.S (ankyrin repeat domain 54 S homeolog)
- ist1.L (increased sodium tolerance 1 homolog L homeolog)
- rab11fip4.L (RAB11 family interacting protein 4 (class II) L homeolog)
- pkn3.L (protein kinase N3 L homeolog)
- dnm1.S (dynamin 1 S homeolog)
- incenp.S (inner centromere protein S homeolog)
- shcbp1.S (SHC SH2-domain binding protein 1 S homeolog)
- incenp.L (inner centromere protein L homeolog)
- uvrag.S (UV radiation resistance associated S homeolog)
- racgap1.L (Rac GTPase activating protein 1 L homeolog)
- osgin1.L (oxidative stress induced growth inhibitor 1 L homeolog)
- cfl2.L (cofilin 2 (non-muscle) L homeolog)
- ist1.S (increased sodium tolerance 1 homolog S homeolog)
- eml3.L (echinoderm microtubule associated protein like 3 L homeolog)
- lzts2.L (leucine zipper, putative tumor suppressor 2 L homeolog)
- septin2.L (septin 2 L homeolog)
- nudc.L (nudC nuclear distribution protein L homeolog)
- rab11fip4l.L (RAB11 family interacting protein 4 (class II) like L homeolog)
- spart.L (spartin L homeolog)
- ppp1cc.S (protein phosphatase 1, catalytic subunit, gamma isozyme S homeolog)
- ppp1cc.L (protein phosphatase 1, catalytic subunit, gamma isozyme L homeolog)
- nudc.S (nudC nuclear distribution protein S homeolog)
- kif14.L (kinesin family member 14 L homeolog)
- pkn2.S (protein kinase N2 S homeolog)
- birc6.S (baculoviral IAP repeat containing 6 S homeolog)
- ankrd54.L (ankyrin repeat domain 54 L homeolog)
- agbl5.S (AGBL carboxypeptidase 5 S homeolog)
- cdc42.S (cell division cycle 42 S homeolog)
- ralb.S (v-ral simian leukemia viral oncogene homolog B S homeolog)
- racgap1.S (Rac GTPase activating protein 1 S homeolog)
- eml4.L (echinoderm microtubule associated protein like 4 L homeolog)
- septin2.S (septin 2 S homeolog)
- ccdc124.S (coiled-coil domain containing 124 S homeolog)
- uvrag.L (UV radiation resistance associated L homeolog)
- dnm2.L (dynamin 2 L homeolog)
- rcc2.L (regulator of chromosome condensation 2 L homeolog)
- txndc9.L (thioredoxin domain containing 9 L homeolog)
- rab11fip3.S (RAB11 family interacting protein 3 (class II) S homeolog)
- usp8.S (ubiquitin specific peptidase 8 S homeolog)

Genes annotated directly: located in, ISS (10):
- birc5l.L (baculoviral IAP repeat-containing 5 like L homeolog)
- katna1.S (katanin p60 (ATPase containing) subunit A 1 S homeolog)
- arl3.S (ARF like GTPase 3 S homeolog)
- birc5l.S (baculoviral IAP repeat-containing 5 like S homeolog)
- gnai1.S (guanine nucleotide binding protein (G protein), alpha inhibiting activity polypeptide 1 S homeolog)
- aurkb.L (aurora kinase B L homeolog)
- spast.S (spastin S homeolog)
- gnai3.S (G protein subunit alpha i3 S homeolog)
- pbx1.S (pre-B-cell leukemia homeobox 1 S homeolog)
- birc5.L (baculoviral IAP repeat containing 5 L homeolog)

Genes annotated directly: located in, ISS; IEA (4):
aurkb.S eml4.S pik3c3.L plk1.S

Further genes annotated to more specific terms (7):
arf6.2.L arf6.2.S arf6.L arf6.S kif23.L kif23.S pdcd6ip.L
